Organism: Canis lupus familiaris
Source: Gene Ontology annotations
Aspect: biological process
Evidence codes: IBA biological aspect of ancestor; IEA electronic annotation

Genes annotated directly (2):
- UOX: involved in, IEA; IBA
- URAD (ureidoimidazoline (2-oxo-4-hydroxy-4-carboxy-5-) decarboxylase): involved in, IEA

GO term: urate catabolic process
The chemical reactions and pathways resulting in the breakdown of urate, the anion of uric acid, 2,6,8-trioxypurine.
Identifier: GO:0019628
Synonyms: urate breakdown; urate catabolism; urate degradation; uric acid catabolic process
Parent terms: is a small molecule catabolic process; is a urate metabolic process; is a purine-containing compound catabolic process
